Organism: Homo sapiens
Source: Enrichr library GeneSigDB
Set type: gene signatures transcribed from tables of published papers
Resource: https://pubmed.ncbi.nlm.nih.gov/22110038/

Genes (28):
UGT3A2, BHLHE22, PRSS23, ZDHHC21, EZH2, DKK2, ADRB3, PCDH8, PAPPA, MAGED4, ADRB1, BCL11B, AL772208.2, JAK1, CNMD, GDF10, NPY5R, CCND1, OLFM1, RNF141, ARX, EGR2, KCNAB3, PCDH11X, CYP26B1,
NPY1R, CCK, ITM2A

Gene list: 15548687-table1
Study: PMID:15548687
